chromatin insulator sequence binding
Homo sapiens, Gene Ontology annotations

Binding to a chromatin insulator sequence, a DNA sequence that prevents enhancer-mediated activation or repression of transcription.

Identifier: GO:0043035
Parent terms: is a chromatin DNA binding
Aspect: molecular function
Evidence codes: IDA direct assay

Genes annotated directly (1):
- CTCF (CCCTC-binding factor): enables, IDA PMID:17827499
